# PLAGL2 (PLAG1 like zinc finger 2)

Organism: Homo sapiens
Source: ChEA3 tissue library, hematopoietic
Content: genes co-expressed with the factor in samples of this tissue

Co-expressed genes (300):
HCG4P11, FAM220A, RP11-386D6.3, PPP1R26P1, RP13-104F24.3, AC005351.1, RP5-1049N15.2, SLC35D2, RP11-274J2.1, MEP1AP4, SF3B1, MAGI3, WDFY2, NR1H2, FAM220BP, RP11-482L11.1, SMAD4, TRIM39, FAM220CP, RP11-359P18.7, RPSAP64, TEDC2, TRAPPC14, POFUT1, ZC3H7A,
PGGT1B, CBX5P1, RPL6P12, SPI1, SELENOO, RP4-734P14.4, REXO1, RELL1, AL590762.10, EFHD2, PHB1P18, LRRC74A, PRKACA, RP5-875O13.7, RPS20P32, ESPNP, CNTF, CHMP4B, CRIPTOP7, ARAP1, ARHGDIA, MAP3K3, MSN, RP11-82O2.2, AC123900.2,
MARK2, FBRS, MIDN, BACC1, TMEM70, COPG2, GRK2, UHMK1, GMIP, ELF4, GNAI2, HNRNPL, PTPN23, TPP1, RARA, WDR5, HNRNPUL1, GSK3A, EHBP1L1, PBX2, FMNL1, RAB5C, ZBTB7B, VIPR1, NBEAL2,
CLCN7, APH1A, ARRB2, ERF, HRC, TYK2, PATL1, ZNF784, AC009506.2, ZC3H12A, COTL1, TDRD5, BOLA3P3, SH3BP1, PTBP1, ATXN2L, ANAPC2, AP5B1, CTD-2278I10.6, RBM22P4, LCN6, PTP4A1, RXRA, ZDHHC7, SRRM2,
NDE1, MRTFA, STX11, LPGAT1, SF1, YKT6, TCIRG1, MBD6, ARHGEF1, PPP1R12C, RAB35, CTSZ, HDGF, PLEKHM2, MEF2D, TRIM3, GRK6, UBALD1, DCAF15, SPATA2P1, ZYX, PCBP1, GDPD3, GNB1, ISY1-RAB43,
MTCH1, SNX18, NDOR1, DLST, WAS, FAM168B, FUT4, NOP9, KCNAB2, ATP2A2, RNF166, SNRK, PNPLA2, ZNF697, HK3, HIPK3, PITPNM1, CDC42EP4, COX6CP14, STRN4, STIMATE-MUSTN1, RPS29P20, ATP1A1, DNAJC5, PLXNB2,
ATXN7L3, VASP, RP5-966M1.6, ZNF598, CREBL2, CIC, HNRNPUL2-BSCL2, TMEM259, CNOT3, YBX1, NRROS, ZNF865, ZNF316, B4GALT5, PPP3R1, CARD9, SENP3, KLF16, RALY, PLEKHO2, AKT2, PSEN2, RP11-325L12.5, SRCAP, UBE2Q1,
SLC75A1, C16orf46, KHSRP, CLASRP, U2AF2, MAP7D1, ATP6V0C, APOL3, PPP6R1, ZNF777, GRINA, ESRRA, ARL8A, PPP1R9B, CSK, PDCL3P4, RXRB, NCOR2, ARRDC1, CAPNS1, INPPL1, EIF4G2, SBNO2, RIN3, ZDHHC3,
POM121, LASP1, PRPF19, NEMP1, C3orf52, FURIN, CHERP, POLR2A, ATG3, DOCK2, CORO1A, TRAF7, RAB24, PLIN1, UBE2CP1, PLPPR2, PRRC2A, TELO2, IMPDH1, MCL1, AKT1, MAP2K3, RP1-107N3.1, PSAP, ABCD1,
MAN2B1, LTB4R2, TXNDC11, BTBD7, STK38L, PRR12, MTPN, TEPSIN, HINT2, INTS15, VMA21, RPS3AP15, GNB2, OGFR, P4HB, AC093162.5, NADK, C10orf105, YWHAG, AKAP8L, BAG6, EIF4H, BRD2, FLNA, DGKZ,
TMEM170B, ARHGAP33, CLPTM1, HSF1, GPR20, ZC3H3, DLG4, SH3BP2, TKT, ZFAND3, CCDC88B, BCL3, RELT, LILRB2, SF3A2, ODAD2P1, EIF4G1, UNC93B1, MYADM, RPS6KA4, RFLNB, KMT2D, CDK16, MYH9, DCK,
SIRPA, PFN1, PRAM1, MID1IP1, HIRA, PRKCD, PTPN12, VWA1, CAMTA2, GANAB, BCL6, MAML1, LILRB3, CPSF7, UPF1, THEMIS2, GATAD2A, NPEPL1, FGR, RAD23B, FGFRL1, FAM8A3P, STK10, RAB44, XXBAC-BPG181M17.5
